# basement membrane assembly

Organism: Homo sapiens
Source: miEAA, miRPathDB GO Biological process mature

microRNAs (2):
hsa-miR-29a-3p, hsa-miR-29c-3p
